Organism: Drosophila melanogaster
Source: FlyEnrichr library GO Molecular Function 2018
Set type: genes annotated to a Gene Ontology molecular function

Genes (11):
Pex23 CG11975 Atg18a Klp98A Snx1 sau Snx3 Snx27 Snx6 BBS5 Atg18b

Gene list: phosphatidylinositol-3-phosphate binding (GO:0032266)
